decreased size of the pronephric tubule
Xenopus laevis, Xenbase phenotype annotations

An abnormal reduction in the size of the pronephric tubule.

Identifier: XPO:0103424
Synonyms: abnormally small pronephric tubule

Genes whose perturbation gives this phenotype (6):
- anxa4.L (annexin A4 L homeolog): morpholino injection PMID:11923205
- ssbp2.S (single-stranded DNA binding protein 2 S homeolog): morpholino injection PMID:37794075
- lifr.L (LIF receptor subunit alpha L homeolog): mRNA injection PMID:30578761
- ssbp2.L (single-stranded DNA binding protein 2 L homeolog): morpholino injection PMID:37794075
- anxa4.S (annexin A4 S homeolog): morpholino injection PMID:11923205
- lifr.S (LIF receptor subunit alpha S homeolog): mRNA injection PMID:30578761
